lysosomal membrane
Homo sapiens, Harmonizome dataset GO Cellular Component Annotations 2025

The lipid bilayer surrounding the lysosome and separating its contents from the cell cytoplasm. (Gene Ontology, GO_0005765)

Link: http://amigo.geneontology.org/amigo/term/GO:0005765
Set type: cellular component
Association: gene-cellular component associations from curated gene annotations
Measurement: association by literature curation

Genes (384):
ABCA13, ABCA2, ABCA5, ABCB6, ABCB9, ABCC10, ABCD1, ABCD4, ABHD6, ACP3, AHNAK, ANKFY1, ANPEP, ANXA2, ANXA6, AP1B1, AP1G1, AP1M1, AP1M2, AP1S1, AP1S2, AP1S3, AP2A1, AP2A2, AP2B1,
AP2M1, AP2S1, AP3B1, AP3D1, AP3M1, AP5B1, ARL8A, ARL8B, ARRB1, ATG16L1, ATP10B, ATP11A, ATP11B, ATP11C, ATP13A2, ATP6AP1, ATP6AP2, ATP6V0A1, ATP6V0A2, ATP6V0A4, ATP6V0B, ATP6V0C, ATP6V0D1, ATP6V0D2, ATP6V0E1,
ATP6V0E2, ATP6V1A, ATP6V1B2, ATP6V1C1, ATP6V1C2, ATP6V1D, ATP6V1E1, ATP6V1F, ATP6V1G1, ATP6V1H, ATP8A1, ATRAID, ATXN3, AZU1, B2M, B4GALT1, BLOC1S1, BLOC1S2, BORCS5, BORCS6, BORCS7, BORCS8, BST2, C1D, C3AR1,
CD63, CD68, CD74, CDC50A, CDIP1, CEACAM6, CEACAM8, CFTR, CHMP1A, CHMP1B, CHMP2A, CHMP2B, CHMP4B, CHMP4C, CHMP5, CHMP6, CHMP7, CKAP4, CLCN3, CLCN4, CLCN5, CLCN6, CLCN7, CLN3, CLN5,
CLTA, CLTC, CMTM6, COL6A1, CP, CPNE1, CPNE3, CSF3R, CTNS, CTSA, CTSD, CYB561, CYB561A3, CYBRD1, DAB2, DAGLB, DDOST, DEPDC5, DEPTOR, DNAJC13, DNAJC5, DPP4, ECE1, EEF1A1, EEF1A2,
EGF, ENPEP, ENPP1, FCMR, FFAR4, FLCN, FLOT1, FNIP1, FPR1, GAA, GBA1, GDAP2, GLIPR1, GNA11, GNAI1, GNAI3, GNAQ, GNB1, GNB2, GNB4, GOPC, GPLD1, GPR137, GPR137B, GPR137C,
GPR143, GPR155, GRN, HFE, HGSNAT, HLA-DMA, HLA-DMB, HLA-DOA, HLA-DOB, HLA-DPA1, HLA-DQA1, HLA-DQA2, HLA-DQB2, HLA-DRA, HLA-DRB1, HLA-DRB3, HLA-DRB4, HLA-DRB5, HLA-F, HPS4, HPS6, HSPA8, IFITM1, IFITM2, IFITM3,
IRAG2, IRGM, ITFG2, ITM2C, KCNK6, KICS2, KPTN, KXD1, LAMP1, LAMP2, LAMP3, LAMP5, LAMTOR1, LAMTOR2, LAMTOR3, LAMTOR4, LAMTOR5, LAPTM4A, LAPTM4B, LAPTM5, LDLR, LITAF, LITAFD, LMBRD1, LNPEP,
LPCAT1, LRP2, LRRC8A, LRRC8E, LYN, MAGT1, MANBA, MARCHF1, MCOLN1, MCOLN2, MCOLN3, MEAK7, MFSD1, MFSD12, MFSD8, MGST1, MINAR2, MIOS, MITF, MPEG1, MTOR, MYL11, MYO6, MYO7A, NAPG,
NCSTN, NDUFC2, NEU3, NFAM1, NKG7, NPC1, NPRL2, NPRL3, NSF, OCA2, OCLN, OSTM1, P2RX4, PCSK9, PGAP6, PI4K2A, PIGR, PIP4P1, PIP4P2, PLA2G4E, PLEKHF1, PLEKHM2, PPT1, PRCP, PRICKLE1,
PRKCSH, PRMT1, PSEN1, RAB14, RAB2A, RAB37, RAB3D, RAB44, RAB5C, RAB7A, RAP1B, RDH14, RHEB, RMC1, RNASEK, RNF103-CHMP3, RNF13, RNF152, RNF167, RNF183, RPTOR, RRAGA, RRAGB, RRAGC, SAR1A,
SAR1B, SCARB1, SCARB2, SEC13, SEH1L, SESN2, SFTPA2, SIDT2, SLC11A1, SLC11A2, SLC12A4, SLC15A3, SLC15A4, SLC17A5, SLC17A9, SLC26A11, SLC29A3, SLC2A6, SLC2A8, SLC30A2, SLC31A2, SLC35F6, SLC36A1, SLC37A3, SLC38A7,
SLC38A9, SLC39A14, SLC39A8, SLC44A2, SLC46A3, SLC48A1, SLC49A4, SLC66A1, SLC7A14, SLCO4C1, SNAP29, SNAPIN, SPAAR, SPAG9, SPG11, SPHK2, SPNS1, SPPL2A, SPPL2B, SPPL2C, STARD3, STARD3NL, STK11IP, STOM, STX17,
STX7, SURF4, SYNGR1, SZT2, TASL, TBC1D7, TCIRG1, TECPR1, TFE3, TFEB, TLR3, TLR7, TLR8, TLR9, TM4SF5, TM6SF1, TMBIM1, TMEM106B, TMEM150C, TMEM165, TMEM175, TMEM179B, TMEM192, TMEM63A, TMEM79,
TMEM9, TMEM9B, TOM1, TPCN1, TPCN2, TRIM23, TRPM2, TSC1, TSC2, UBA1, UBA52, UBXN6, VAMP1, VAMP7, VAMP8, VAPA, VASN, VLDLR, VNN1, VPS11, VPS13A, VPS16, VPS18, VPS33A, VPS35,
VPS39, VPS41, VTI1B, WDR11, WDR24, WDR41, WDR59, WDR81, ZFYVE26
